# calcium-release channel activity

Organism: Homo sapiens
Source: Harmonizome dataset GO Molecular Function Annotations
Set type: molecular function
Association: gene-molecular function associations from curated gene annotations
Measurement: association by literature curation

Catalysis of the transmembrane transfer of a calcium ion by a channel that opens when a specific ligand has been bound by the channel complex or one of its constituent parts. (Gene Ontology, GO_0015278)

Genes (15):
- JPH2 (junctophilin 2)
- RYR2 (ryanodine receptor 2)
- ITPR3 (inositol 1,4,5-trisphosphate receptor type 3)
- ITPR1 (inositol 1,4,5-trisphosphate receptor type 1)
- TPCN2 (two pore segment channel 2)
- FKBP1B (FKBP prolyl isomerase 1B)
- RYR3 (ryanodine receptor 3)
- RYR1 (ryanodine receptor 1)
- TPCN1 (two pore segment channel 1)
- TRPV1 (transient receptor potential cation channel subfamily V member 1)
- RASA3 (RAS p21 protein activator 3)
- MCOLN1 (mucolipin TRP cation channel 1)
- PKD2 (polycystin 2, transient receptor potential cation channel)
- JPH3 (junctophilin 3)
- ITPR2 (inositol 1,4,5-trisphosphate receptor type 2)

Link: http://amigo.geneontology.org/amigo/term/GO:0015278
